chondroitin-glucuronate 5-epimerase activity
Xenopus laevis, Gene Ontology annotations

Catalysis of the reaction: chondroitin D-glucuronate = dermatan L-iduronate.

Identifier: GO:0047757
Parent terms: is a racemase and epimerase activity, acting on carbohydrates and derivatives
Aspect: molecular function
Evidence codes: IEA electronic annotation

Genes annotated directly (1):
- dse.S (dermatan sulfate epimerase S homeolog): enables, IEA
